fructokinase activity (GO:0008865)
Mus musculus, miEAA, GO Annotations indirect mature

microRNAs (9):
- mmu-miR-181b-5p
- mmu-miR-1969
- mmu-miR-329-3p
- mmu-miR-362-3p
- mmu-miR-384-3p
- mmu-miR-466f-3p
- mmu-miR-466i-3p
- mmu-miR-466m-3p
- mmu-miR-466o-3p
